# DUSP18

Organism: Homo sapiens
Source: miEAA, miRTarBase mature

microRNAs (80):
- hsa-miR-106a-3p
- hsa-miR-106b-5p
- hsa-miR-122-5p
- hsa-miR-1267
- hsa-miR-130a-3p
- hsa-miR-130b-3p
- hsa-miR-153-5p
- hsa-miR-17-5p
- hsa-miR-192-5p
- hsa-miR-194-5p
- hsa-miR-20a-5p
- hsa-miR-20b-5p
- hsa-miR-215-5p
- hsa-miR-218-5p
- hsa-miR-2681-5p
- hsa-miR-301a-3p
- hsa-miR-301b-3p
- hsa-miR-3115
- hsa-miR-3135b
- hsa-miR-329-3p
- hsa-miR-338-5p
- hsa-miR-362-3p
- hsa-miR-3652
- hsa-miR-3663-5p
- hsa-miR-3666
- hsa-miR-367-5p
- hsa-miR-3675-5p
- hsa-miR-3941
- hsa-miR-4258
- hsa-miR-4269
- hsa-miR-4295
- hsa-miR-4422
- hsa-miR-4423-5p
- hsa-miR-4428
- hsa-miR-4430
- hsa-miR-4438
- hsa-miR-4450
- hsa-miR-4480
- hsa-miR-449b-3p
- hsa-miR-454-3p
- hsa-miR-4638-5p
- hsa-miR-466
- hsa-miR-4672
- hsa-miR-4764-5p
- hsa-miR-497-3p
- hsa-miR-500b-3p
- hsa-miR-504-3p
- hsa-miR-5089-5p
- hsa-miR-519d-3p
- hsa-miR-539-5p
- hsa-miR-548e-5p
- hsa-miR-5680
- hsa-miR-582-3p
- hsa-miR-603
- hsa-miR-6077
- hsa-miR-6079
- hsa-miR-6131
- hsa-miR-619-5p
- hsa-miR-6501-5p
- hsa-miR-6504-3p
- hsa-miR-6506-5p
- hsa-miR-6715b-5p
- hsa-miR-6768-5p
- hsa-miR-6790-3p
- hsa-miR-6821-3p
- hsa-miR-6843-3p
- hsa-miR-6848-3p
- hsa-miR-6857-5p
- hsa-miR-6867-5p
- hsa-miR-6890-5p
- hsa-miR-7-5p
- hsa-miR-7151-3p
- hsa-miR-744-3p
- hsa-miR-744-5p
- hsa-miR-7850-5p
- hsa-miR-8485
- hsa-miR-93-5p
- hsa-miR-95-5p
- hsa-miR-99a-3p
- hsa-miR-99b-3p
